Gene list: mgst1
Organism: Homo sapiens
Source: Harmonizome dataset GeneRIF Biological Term Annotations
Set type: biological term
Association: gene-biological term associations from literature-supported statements describing functions of genes
Measurement: association by literature curation
microsomal glutathione S-transferase 1. The MAPEG (Membrane Associated Proteins in Eicosanoid and Glutathione metabolism) family consists of six human proteins, two of which are involved in the production of leukotrienes and prostaglandin E, important mediators of inflammation. Other family members, demonstrating glutathione S-transferase and peroxidase activities, are involved in cellular defense against toxic, carcinogenic, and pharmacologically active electrophilic compounds. This gene encodes a protein that catalyzes the conjugation of glutathione to electrophiles and the reduction of lipid hydroperoxides. This protein is localized to the endoplasmic reticulum and outer mitochondrial membrane where it is thought to protect these membranes from oxidative stress. Several transcript variants, some non-protein coding and some protein coding, have been found for this gene. [provided by RefSeq, May 2012] (NCBI Entrez Gene Database, 4257)

Genes (8):
ALDH1A1, BIK, LTC4S, MGST1, SOD2, SP1, SP3, XRCC6
